PMC6547541-13059 2019 1713 MOESM2 ESM.xlsx-PageRank DN-Unnamed 95
Homo sapiens, Enrichr library Rummagene signatures

Study: PMC6547541
Set type: gene sets mined from supplementary tables of open-access papers
Resource: https://rummagene.com/

Labelled down (15):
MICAL2, MYBBP1A, NCOA2, PAWR, RNF41, SMARCA2, STRAP, TEAD4, TNFRSF1B, TRIM38, USP16, WWC1, ZBTB16, ZNF513, ZSCAN21
